Organism: Caenorhabditis elegans
Source: WormBase phenotype annotations

Genes whose perturbation gives this phenotype (193):
- air-1: (allele) WBPaper00001474
- ama-1: (allele) WBPaper00001073; (allele) WBPaper00040140; (allele) WB:WBVar00600728
- amo-1: (allele) WBPaper00003363
- amo-2: (allele) WBPaper00003363
- amo-4: (allele) WBPaper00003363
- amo-5: (allele) WBPaper00003363
- amo-6: (allele) WBPaper00003363
- amo-7: (allele) WBPaper00003363
- amo-8: (allele) WBPaper00003363
- amo-9: (allele) WBPaper00003363
- aph-1: (allele) WBPaper00005374; (allele) WBPaper00040544; (allele) WB:WBVar00275487; 1 more
- aph-2: (allele) WBPaper00002572; (RNAi) WBPaper00005374
- apx-1: (allele) WBPaper00001930; (allele) WB:WBVar00094644
- atl-1: (allele) WB:WBVar00249879
- bed-3: (allele) WBPaper00035599
- bub-1: (RNAi) WBPaper00033465
- cap-2: (allele) WBPaper00001883
- car-1: (allele) WBPaper00026922
- ced-9: (allele) WB:WBVar00090306; (allele) WB:WBVar00090307
- clec-178: (allele) WBPaper00066938; (RNAi) WBPaper00065291
- coq-1: (allele) WBPaper00002829
- cta-2: (allele) WBPaper00003363
- cup-5: (allele) WBPaper00005190
- cyn-4: (allele) WBPaper00001883
- daam-1: (RNAi) WBPaper00005822
- dhc-1: (allele) WB:WBVar00054407; (allele) WB:WBVar00054457; (allele) WB:WBVar00054462
- dif-1: (allele) WB:WBVar00144876; (allele) WB:WBVar00144881
- dif-2: (allele) WB:WBVar00144880
- dli-1: (RNAi) WBPaper00005599
- dmo-1: (allele) WBPaper00003363
- dmo-2: (allele) WBPaper00003363
- dmo-3: (allele) WBPaper00003363
- dmo-5: (allele) WBPaper00003363
- dmo-6: (allele) WBPaper00003363
- dmo-7: (allele) WBPaper00003363
- dmo-8: (allele) WBPaper00003363
- dsb-1: (allele) WBPaper00044131
- ego-4: (allele) WB:WBVar00094611
- ego-5: (allele) WB:WBVar00094612
- emb-30: (allele) WBPaper00003989; (allele) WB:WBVar00253062
- emb-40: (allele) WBPaper00003363
- emb-46: (allele) WBPaper00003363
- emb-47: (allele) WBPaper00003363
- emb-48: (allele) WBPaper00003363
- emb-49: (allele) WBPaper00003363
- emb-50: (allele) WBPaper00003363
- emb-52: (allele) WBPaper00003363
- emb-53: (allele) WBPaper00003363
- emb-57: (allele) WBPaper00003363
- emb-60: (allele) WBPaper00003363
- emb-61: (allele) WBPaper00003363
- emb-62: (allele) WBPaper00003363
- emb-67: (allele) WBPaper00003363
- emb-85: (allele) WBPaper00003363
- epg-8: (allele) WBPaper00050047
- erm-1: (allele) WB:WBVar00249709
- glp-1: (allele) WBPaper00001008; (allele) WB:WBVar00144590; (allele) WB:WBVar00144593
- gpa-16: (allele) WB:WBVar00088020; (RNAi) WBPaper00006200
- gut-4: (allele) WB:WBVar01429510
- H20J04.6: (allele) WBPaper00038354
- hus-1: (allele) WBPaper00005597
- ife-3: (allele) WBPaper00046877
- inx-1: (allele) WBPaper00003363
- klp-18: (allele) WB:WBVar00251665
- lat-1: (allele) WBPaper00035406
- let-118: (allele) WBPaper00003985
- let-133: (allele) WBPaper00003985
- let-286: (allele) WBPaper00001019
- let-33: (allele) WB:WBVar00089051
- let-337: (allele) WBPaper00001474
- let-348: (allele) WBPaper00001474
- let-38: (allele) WB:WBVar00089061
- let-418: (allele) WBPaper00001474
- let-444: (allele) WBPaper00001474
- let-445: (allele) WBPaper00001474
- let-447: (allele) WBPaper00004174
- let-459: (allele) WBPaper00001474
- let-466: (allele) WBPaper00004174
- let-471: (allele) WBPaper00001474
- let-5: (allele) WBPaper00000241
- let-502: (allele) WBPaper00004448
- let-515: (allele) WB:WBVar00146454; (allele) WB:WBVar00604179
- let-589: (allele) WBPaper00003985
- let-711: (allele) WBPaper00028472
- let-725: (allele) WB:WBVar00144875
- let-99: (allele) WBPaper00001040
- lin-40: (allele) WBPaper00004174
- lit-1 (Serine/threonine kinase NLK): (allele) WBPaper00002946
- lsy-22: (allele) WBPaper00030973
- lsy-25: (allele) WBPaper00030973
- mar-1: (allele) WBPaper00003363
- mdt-18: (allele) WBPaper00002829
- mei-1: (allele) WB:WBVar00000385
- mei-2 (Meiotic spindle formation protein 2): (allele) WBPaper00004129; (RNAi) WBPaper00004129
- mel-1: (allele) WB:WBVar00088000
- mel-10: (allele) WB:WBVar00087996
- mel-11: (allele) WBPaper00002726; (allele) WBPaper00003363; (allele) WBPaper00003517
- mel-12: (allele) WB:WBVar00088019
- mel-13: (allele) WB:WBVar00000396
- mel-14: (allele) WBPaper00003363; (allele) WB:WBVar00088005
- mel-16: (allele) WB:WBVar00000392
- mel-17: (allele) WB:WBVar00000393
- mel-18: (allele) WBPaper00003363; (allele) WB:WBVar00000394
- mel-20: (allele) WBPaper00003363; (allele) WB:WBVar00000404
- mel-22: (allele) WB:WBVar00088011
- mel-23: (allele) WB:WBVar00054412
- mel-24: (allele) WB:WBVar00054432
- mel-25: (allele) WB:WBVar00054437
- mel-26: (allele) WB:WBVar00054442
- mel-3: (allele) WB:WBVar00000383
- mel-31: (allele) WB:WBVar00242284
- mel-32: (allele) WBPaper00003363
- mel-4: (allele) WB:WBVar00087998
- mel-46: (allele) WBPaper00025639; (RNAi) WBPaper00034647
- mel-5: (allele) WB:WBVar00000401
- mel-7: (allele) WB:WBVar00088015
- mel-8: (allele) WB:WBVar00000400; (allele) WB:WBVar00088018
- mel-9: (allele) WB:WBVar00000391
- mett-10: (allele) WBPaper00034719
- mex-1: (allele) WB:WBVar00275485
- mex-3: (allele) WBPaper00002572
- mig-14: (allele) WBPaper00002870; (allele) WBPaper00031356
- mix-1: (allele) WB:WBVar00000386
- mog-1: (allele) WBPaper00001710
- mog-2: (allele) WBPaper00001883; (allele) WBPaper00038354
- mog-3: (allele) WBPaper00001883
- mog-4: (allele) WBPaper00001883
- mog-5: (allele) WBPaper00001883
- mom-1: (allele) WBPaper00002870
- mom-2: (allele) WBPaper00002870
- mom-4 (Mitogen-activated protein kinase kinase kinase mom-4): (allele) WBPaper00002870
- mom-5: (allele) WBPaper00002870
- nath-10: (allele) WBPaper00002829
- nop-1 (Pseudocleavage protein nop-1): (allele) WB:WBVar00088046
- npp-5: (allele) WBPaper00040620
- oma-1: (allele) WBPaper00005930
- ooc-1: (allele) WB:WBVar00089120
- ooc-2: (allele) WB:WBVar00089119
- ooc-3: (allele) WB:WBVar00000399
- pam-1: (allele) WBPaper00028560; (allele) WBPaper00036428
- par-1: (allele) WBPaper00001032; (allele) WBPaper00035176
- par-2: (allele) WBPaper00001032
- par-3: (allele) WBPaper00001032
- par-4: (allele) WBPaper00001032; (allele) WB:WBVar00088027
- par-5: (allele) WBPaper00005079
- par-6: (allele) WB:WBVar00275502
- pen-2: (allele) WBPaper00005374; (RNAi) WBPaper00005374
- pho-1: (RNAi) WBPaper00024976
- pie-1 (Pharynx and intestine in excess protein 1): (allele) WB:WBVar00275498
- pop-1: (allele) WBPaper00002330
- R06B9.7: (allele) WBPaper00002870
- rab-6.1: (allele) WB:WBVar00250978; (allele) WB:WBVar00251063
- rad-51: (RNAi) WBPaper00005134
- rad-54.L (DNA repair and recombination protein RAD54-like): (allele) WB:WBVar00250275
- rfc-3: (RNAi) WBPaper00005599
- rib-2: (allele) WB:WBVar00249740
- rsa-1 (Serine/threonine-protein phosphatase 2A regulatory subunit rsa-1): (allele) WBPaper00028993; (allele) WBPaper00041923
- sem-5: (allele) WB:WBVar00090339
- skn-1: (allele) WBPaper00001521; (allele) WBPaper00066938; (allele) WB:WBVar00252099; 1 more
- skn-4: (allele) WB:WBVar01429512
- sqv-1: (allele) WBPaper00005540
- sqv-2 (Beta-1,3-galactosyltransferase sqv-2): (allele) WBPaper00005800
- sqv-4: (allele) WBPaper00005541
- sqv-5: (allele) WBPaper00005867
- sqv-6: (allele) WBPaper00005800
- src-1: (allele) WBPaper00005375; (RNAi) WBPaper00005375
- sud-1: (allele) WBPaper00003363
- sup-17: (allele) WB:WBVar00089416
- sur-6: (allele) WBPaper00006430
- T07G12.20: (allele) WB:WBVar00250777
- T07G12.21: (allele) WB:WBVar00250777
- tat-5: (allele) WBPaper00040428
- tim-1 (Protein timeless homolog): (allele) WB:WBVar00249724
- tofu-6: (allele) WBPaper00025639; (allele) WB:WBVar00088001; (RNAi) WBPaper00028911
- top-2: (allele) WB:WBVar00087993; (allele) WB:WBVar00088017
- tyms-1: (allele) WB:WBVar00144720
- unc-37: (allele) WBPaper00030973
- unc-62: (allele) WBPaper00035977
- utx-1: (allele) WB:WBVar00251894; (allele) WB:WBVar00251910
- vps-41: (allele) WBPaper00025087
- Y92H12A.8: (allele) WBPaper00005375
- Y92H12A.t1: (allele) WBPaper00005375
- zhp-1: (allele) WBPaper00053811
- zhp-2: (allele) WBPaper00053811
- zhp-3 (Zip homologous protein 3): (allele) WBPaper00024249; (allele) WBPaper00053811
- zhp-4: (allele) WBPaper00053811
- zim-1 (C2H2-type domain-containing protein): (allele) WB:WBVar00250777
- zim-3: (allele) WB:WBVar00251205
- zyg-1: (allele) WB:WBVar00087991
- zyg-10: (allele) WB:WBVar00087996
- zyg-11: (allele) WB:WBVar00000388; (allele) WB:WBVar00087989; (allele) WB:WBVar00088014; 1 more
- zyg-13: (allele) WB:WBVar00000360
- zyg-9: (allele) WB:WBVar00000370; (allele) WB:WBVar00087990

Phenotype: maternal effect lethal emb
Lethality caused by the perturbation of maternal gene products that are contributed to oogenesis and are required during embryogenesis.
Identifier: WBPhenotype:0000052
Parent terms: is a embryonic lethal
